Organism: Homo sapiens
Source: Harmonizome dataset PFOCR Pathway Figure Associations 2024
Set type: pathway
Association: protein-pathway associations extracted from figures in published literature
Measurement: association by literature curation

Genes (9):
APC, CDH1, EZH2, GSK3B, HDAC1, HDAC2, MMP7, SET, STAT3

Set: PMC11007890__F5
Polycomb repressive complex 2 and its core component EZH2: potential targeted therapeutic strategies for head and neck squamous cell carcinoma (Pathway Figure Optical Character Recognition, )
Study: PMC11007890
Link: https://pfocr.wikipathways.org/figures/PMC11007890__F5.html
